# ZNF367 (zinc finger protein 367)

Organism: Homo sapiens
Source: ChEA3 tissue library, upper GI
Content: genes co-expressed with the factor in samples of this tissue

Co-expressed genes (300):
RP11-463O9.1, RRM2, LIG1, EIF2S3B, CDCA5, TLE1P1, RACGAP1, NCAPG, RP11-200A13.2, MCM10, LSM12P1, DUTP8, RP11-317G22.2, NMD3P1, SNRPCP8, H2BC27P, GPD2, PSMA2P3, UBE2T, FKBPL, TMPO, CTD-3035D6.1, RPL35AP35, MRPS17P1, INHBE,
NSD2, E2F7, BAAT, AP000721.4, PFN1P9, H1-8, TRAPPC13P1, AC005786.3, RP11-155G14.1, RP11-368N21.1, AMH, STEAP1B, RP11-1134I14.2, HSPB1P1, CEP72, RP11-22B10.3, CH507-9B2.1, ERCC6L, RPL36AP51, HASPIN, TCF19, KIF15, RP11-404P21.8, POLA1, NONO,
RP11-269C4.1, GMNN, CTD-2349P21.1, LMNB2, ZWINT, FEN1, SP1, RP11-38C17.1, RAD51AP1, KIF23, BRCA2, FANCI, PASK, TICRR, SUPT16H, TOP2A, E2F8, IL20RA, PTBP1, PTP4A2P2, INTS13, NCAPD2, SAE1, LMNB1, EIF4A2P2,
AC112229.1, CSE1L, DNAJA2, KNL1, AP000797.1, VN1R81P, RAI1, ATAD2, USB1, DDX11, AC254944.1, GCNT1P1, AFAP1L2, CRYZP1, CROCCP5, ACSL3, TIMELESS, VN1R85P, CIP2A, ABC13-48559800H2.1, ZNF572, ZNF736P9Y, UNG, PLEKHG4, SMTNL2,
RP11-766H1.1, RP11-235E17.5, ICE1, BAZ1B, VAV2, CCT3, RP13-1032I1.10, TRPC3, MKI67, CDT1, HNRNPK, ACIN1, MTMR1, ARHGAP11A, MCM2, MYBL2, ANLN, TACC3, GABPA, DBF4, RP11-255H23.2, KIF4A, TAS2R18P, NECAB2, RP11-381E24.1,
TSSK6, HSP90B2P, HOXD10, NUP188, RPN2, PIGW, SMC2, PCDHA9, TP53TG5, RPL17P43, RARS2, PCNA, NIT1, TIGD3, CTC-493P15.2, ICMT, DBF4P1, CEP55, TPX2, ORC1, CPSF3, SPDYE12, MELK, NUP98, CDC25B,
XRCC5, CCT8, TK1, KIF11, RP4-734P14.4, RP11-297B17.2, BACH1, BOP1, ARHGAP19, CTD-2503O16.1, SNRPB, SAPCD2, MCM4, TUBB, DDX28, CDH12P1, CDH12P3, RP11-974F13, RPA1, CIT, HNRNPA2B1, KIFC1, MCM7, RPL22P22, GOLPH3L,
RFC3, RP11-974F13.1, H2AX, MSLNL, MGME1, DYNC2I2, DARS2, ABHD16B, CCT5, STMN3, SF3B3, OPA1, COX6A1P2, HOXC11, ZBED8, RPL17P1, GTF2IP23, CDC6, PIK3R4, AC012358.4, GEMIN8P4, PATZ1, RRM1, TUBA1B, ALG1L6P,
PRPS1P2, ITFG2, RPL7P20, RP11-529F4.1, MLNR, KRT18P55, PDIA3, ARL13B, CDC20, FASN, MOV10, SLC25A5P1, ANXA2P1, G3BP1, CAPRIN1, RPS5P2, EIF4H, PRC1, RP11-598P20.3, NUDT4B, NUDT4P2, RANGAP1, PSRC1, EYA2, SH2D2A,
PPIAP11, SMARCD1, ABITRAM, DEPDC1, TRRAP, HPRT1, DLGAP5, EFHD1, NCAPG2, KPNA2, ALYREF, MCMBP, EIF3C, BUB1B, XRCC6P2, TRIP13, FOXM1, FAM76B, ATP5MF-PTCD1, PPT1, GNB2, NEK2P4, DIAPH3, TUBB4B, PSAT1,
HMX1, HSFX1, FUS, HOXD11, SLC9A3P2, LARP1, ASF1B, TMX2P1, SNRPA, STAT1, PKM, PTPN1, RP11-57B24.1, CFAP61, SSTR5, VAX2, FIBCD1, RP11-214N15.5, KDM1A, PTPN11, GJA3, LRR1, SCD, UBQLN1, KRT9,
RP11-989E6.13, WNT7B, SRP9P1, SSX5, KHDRBS1, TCF15, RFC5, POLD1, DHX9, PRKDC, ALX4, UCN, UGT1A3, EGFR, CH507-396I9.7, ZNF582, DTL, IARS2, BIRC5, RP11-242C24.2, TEX22, CDH12P4, RP11-274B21.4, YBX1, RP11-548N1.1
